MP_ABNORMAL_SESAMOID_BONE_OF_GASTROCNEMIUS_MORPHOLOGY
Mus musculus, MSigDB 2026.2.Mm, Mammalian Phenotype Ontology

any structural anomaly of the small sesamoid bones situated behind the condyles of the femur

Exact source: MP:0009005

Members (5):
Bmp5 Foxc1 Fstl1 Ank Pitx1
